# PLCG1

Organism: Homo sapiens
Source: Harmonizome dataset Hub Proteins Protein-Protein Interactions
Set type: hub protein
Association: protein-hub protein associations from aggregated protein-protein interaction data
Measurement: association by data aggregation

phospholipase C, gamma 1. The protein encoded by this gene catalyzes the formation of inositol 1,4,5-trisphosphate and diacylglycerol from phosphatidylinositol 4,5-bisphosphate. This reaction uses calcium as a cofactor and plays an important role in the intracellular transduction of receptor-mediated tyrosine kinase activators. For example, when activated by SRC, the encoded protein causes the Ras guanine nucleotide exchange factor RasGRP1 to translocate to the Golgi, where it activates Ras. Also, this protein has been shown to be a major substrate for heparin-binding growth factor 1 (acidic fibroblast growth factor)-activated tyrosine kinase. Two transcript variants encoding different isoforms have been found for this gene. [provided by RefSeq, Jul 2008] (NCBI Entrez Gene Database, 5335)

Genes (229):
MAPT, RRAS, PICALM, SYN1, DAB1, SRC, GHR, CHAF1A, FANCA, AGTR1, KIT, PLA2G2A, RASA1, ITK, TRB, PLA2G12A, SOCS7, PRKACA, RHOU, FLT1, CHP1, PRKCA, PLA2G2F, KHDRBS1, VAV3,
AHNAK, NELFB, PTPRJ, FLNC, ACTB, PDGFRA, IL3RA, SYNCRIP, DAG1, CSMD2, ELF1, PLCG1, TNK1, GRM1, PLA2G4A, GRIN1, HCK, ERBB2, GAB2, ARHGEF2, ASAP2, MEPE, SELE, AIRE, UBC,
PTPN1, FYN, RANBP2, NTRK1, RHOA, PLCG2, SYK, TDRD1, GAB1, SERPINC1, SLC23A1, ABL1, NCK1, TUB, JMJD7-PLA2G4B, DNM1, PAK1, NOS3, IRS2, ZAP70, LIG3, AKT1, PITPNA, PPFIA4, PRKCB,
GRAP, FGFR1, USO1, VIL1, ARHGAP32, TRAIP, CHP2, TUBA1A, BTK, FLNA, SNX17, ISG20L2, LAT2, ZP2, FCGR2C, ERBB4, PDIA2, LYN, MET, TRPM7, FLNB, SHANK2, GRIN2B, ALK, SEC24B,
PPP3CA, RAG1, BCR, CAMK2A, DDR1, RET, GIT1, EPOR, LCP2, NFAT5, VAV1, PRKD1, HNRNPU, STX1A, SPEN, VAV2, PTK2, PRKN, NTRK2, EGFR, FCGR2B, PLXNB1, TRPC3, ABL2, SHC1,
ADNP, TGOLN2, SOS2, INPP5D, LIFR, WAS, SH3BP2, SH2D2A, SYNJ1, SH2B3, CKAP5, PLA2G4E, DDIT4, RIN3, CD28, PALM2AKAP2, SHB, DLX4, RPL13, RGS7, IGH, PTPN11, CD22, MAP4, DUSP15,
F2RL2, RYR1, LAT, PLA2G2D, NTRK3, PLA2G1B, AXL, PHACTR2, PRKCG, LTK, DLGAP1, PLA2G10, ASAP1, DAPP1, SUV39H2, SNX7, PPP3R1, SOS1, SHANK3, KDR, DGKZ, TYRO3, MST1R, SNAP91, RACK1,
DOK1, GRIN2A, CTSS, DLGAP3, PLXNB2, ID4, PECAM1, EPHB2, DTNBP1, PLA2G3, HCST, PPP3CC, BLNK, ICAM1, BICRA, EPX, AFF2, SF1, PPP3CB, FGFR4, EEF1A1, MAP4K1, PLA2G4B, INSR, GSN,
PLA2G2C, ARHGEF11, ARHGEF5, BAG3, LCK, FGFR3, GRB2, PLA2G2E, FGFR2, TEC, PPP3R2, PLD2, PDGFA, PLA2G12B, JAK2, ACTG1, EFS, AGAP2, ERBB3, PLA2G5, GTF2H1, EXTL3, PKN2, CD33, PLA2G6,
IGF1R, PDGFRB, CAST, CBL

Link: http://www.ncbi.nlm.nih.gov/gene/5335
